Organism: Homo sapiens
Source: MSigDB 2026.2.Hs, Human Phenotype Ontology

Members (20):
AMOTL1, BTD, CD247, CD3D, CD3E, CIITA, CTLA4, DOCK8, FOXN1, GJB2, GJB6, IL12RB1, IL7R, PIK3CD, RFX5, RFXANK, RFXAP, SLC39A4, ZAP70, ZBTB24

Gene set: HP_RECURRENT_CANDIDA_INFECTION
Recurrent Candida infection. Increased susceptibility to Candida infections as manifested by recurrent episodes of Candida infection. []
Exact source: HP:0005401
